Organism: Danio rerio
Source: Gene Ontology annotations
Aspect: molecular function
Evidence codes: IBA biological aspect of ancestor; IEA electronic annotation

Genes annotated directly (1):
- cox15 (cytochrome c oxidase assembly factor COX15): enables, IEA; IBA

GO term: heme A synthase activity
Catalysis of the reaction: Fe(II)-heme o + 2 acceptor + H2O = Fe(II)-heme a + 2 acceptor-H2. The conversion of heme o to heme a occcurs by two successive hydroxylations of the methyl group at C8 using water as the oxygen source. The first hydroxylation forms heme i, the second hydroxylation results in an unstable dihydroxymethyl group, which spontaneously dehydrates, resulting in the formyl group of heme A.
Identifier: GO:0120547
Parent terms: is a oxidoreductase activity, acting on CH or CH2 groups
